# Rapp-Hodgkin syndrome

Organism: Xenopus tropicalis
Source: Alliance of Genome Resources disease annotations
Evidence codes: IEA electronic annotation

An ectodermal dysplasia characterized by abnormal development of ectodermal tissues including the skin, hair, nails, teeth and sweat glands and anhidrotic ectodermal dysplasia with cleft lip/palate.

Associated genes (1):
- tp63 (tumor protein p63): implicated via orthology, IEA based on TP63 (Hsa)

Identifier: DOID:0060330
Synonyms: anhidrotic ectodermal dysplasia with cleft lip/palate; ectodermal dysplasia, Rapp-Hodgkin type; ectodermal dysplasia syndrome, Rapp-Hodgkin type; RHS
Parent terms: is a autosomal dominant disease; is a ectodermal dysplasia; is a syndrome; is a cleft palate; is a cleft lip
